GO term: Shu complex
Species: Schizosaccharomyces pombe
Database: Gene Ontology annotations
Description: A protein complex involved in error-free DNA post-replication repair (PRR). In Saccharomyces cerevisiae the complex contains Csm2p, Psy3p, Shu1p, and Shu2p.
Identifier: GO:0097196
Parent terms: is a protein-containing complex
Aspect: cellular component
Evidence codes: ISO sequence orthology

Genes annotated directly (2):
- sws1 (SWIM domain-containing Srs2-interacting protein 1): part of, ISO
- rdl1 (RAD51D-like protein 1): part of, ISO
